Memory B cell, Nasopharynx, Nasopharyngeal Cancer
Homo sapiens, CellMarker 2.0

Cell Ontology: CL:0000787
Papers: Dissecting the heterogeneity of the microenvironment in primary and recurrent nasopharyngeal carcinomas using single-cell RNA sequencing. Oncoimmunology 2022 (PMID 35096485)
Tissue: Nasopharynx
Condition: Nasopharyngeal Cancer

Marker genes (3):
- CD27 (CD27 molecule): experiment (PMID 35096485)
- MS4A1 (membrane spanning 4-domains A1): experiment (PMID 35096485)
- TCL1A (TCL1 family AKT coactivator A): experiment (PMID 35096485)
